Organism: Homo sapiens
Source: Harmonizome dataset DGIdb Drug Targets 2026
Set type: drug
Association: protein-drug associations by data aggregation and curation
Measurement: association by data aggregation

Genes (9):
- FGFR3 (fibroblast growth factor receptor 3)
- FGFR2 (fibroblast growth factor receptor 2)
- TSC1 (TSC complex subunit 1)
- FGFR1 (fibroblast growth factor receptor 1)
- FGFR4 (fibroblast growth factor receptor 4)
- PTEN (phosphatase and tensin homolog)
- PIK3CA (phosphatidylinositol-4,5-bisphosphate 3-kinase catalytic subunit alpha)
- KDR (kinase insert domain receptor)
- CYP2C9 (cytochrome P450 family 2 subfamily C member 9)

Set: ERDAFITINIB
Link: https://dgidb.org/results?searchType=drug&searchTerms=ERDAFITINIB
